TG(16:0/20:5(5Z,8Z,11Z,14Z,17Z)/22:4(7Z,10Z,13Z,16Z))
Homo sapiens, Harmonizome dataset HMDB Metabolites of Enzymes

Link: http://www.hmdb.ca/metabolites/HMDB44576
Set type: metabolite
Association: protein-metabolite associations by manual literature curation
Measurement: association by literature curation

Genes (34):
APOA1, APOA4, APOA5, APOB, APOC3, APOE, CD36, CEL, CES1, CETP, CPT1A, CPT1B, CPT2, DGAT1, DGAT2, LIPA, LIPC, LIPE, LIPF, LIPG, LPL, MGLL, MOGAT1, MOGAT2, MOGAT3,
MTTP, P4HB, PLB1, PNLIP, PNLIPRP1, PNLIPRP2, PNPLA3, PNPLA4, SLC27A1
